Gene list: small epiphyses
Species: Homo sapiens
Database: Harmonizome dataset HPO Gene-Disease Associations
Description: Reduction in the size or volume of epiphyses. (Human Phenotype Ontology, HP_0010585)
Link: http://compbio.charite.de/hpoweb/showterm?id=HP:0010585
Set type: phenotype
Association: gene-phenotype associations by mapping disease genes to disease phenotypes
Measurement: association by data aggregation

Genes (9):
RMRP, CHST3, MATN3, COL11A1, MMP13, KIF22, COMP, COL9A3, EIF2AK3
